Phenotype: abolished reticulophagy during nitrogen starvation
Species: Schizosaccharomyces pombe
Database: PomBase single-locus phenotype annotations
Description: A cellular process phenotype in which autophagic degradation of the endoplasmic reticulum is abolished during nitrogen starvation.
Identifier: FYPO:0008084
Parent terms: is a abnormal reticulophagy

Genes whose perturbation gives this phenotype (2):
- hva22 (ER membrane organization protein, HVA22/TB2/DP1 family protein): hva22delta (deletion, Western blot assay) PMID:37939137; hva22delta (deletion, microscopy) PMID:37939137; hva22delta (deletion, microscopy) PMID:37553386
- atg8 (autophagy-associated protein Atg8): atg8delta (deletion, microscopy) PMID:37553386
